Compound: thioridazine
Species: Homo sapiens
Database: DrugCentral

Targets (46):
- ADRA1A (adrenoceptor alpha 1A): pIC50 7.9; gpcr
- ADRA1B (adrenoceptor alpha 1B): pKi 8.62; gpcr
- ADRA1D (adrenoceptor alpha 1D): pKi 8.686; gpcr
- ADRA2A (adrenoceptor alpha 2A): pKi 6.872; gpcr
- ADRA2B (adrenoceptor alpha 2B): pKi 6.466; gpcr
- ADRA2C (adrenoceptor alpha 2C): pKi 7.126; gpcr
- AOX1 (aldehyde oxidase 1): pIC50 6.796; enzyme
- CHRM1 (cholinergic receptor muscarinic 1): pKi 8.569; gpcr
- CHRM2 (cholinergic receptor muscarinic 2): pKi 7.854; gpcr
- CHRM3 (cholinergic receptor muscarinic 3): pKi 7.595; gpcr
- CHRM4 (cholinergic receptor muscarinic 4): pKi 8.046; gpcr
- CHRM5 (cholinergic receptor muscarinic 5): pKi 7.886; gpcr
- CYP1A2 (cytochrome P450 family 1 subfamily A member 2): pIC50 5.03; enzyme
- CYP2C19 (cytochrome P450 family 2 subfamily C member 19): pIC50 5.195; enzyme
- CYP2D6 (cytochrome P450 family 2 subfamily D member 6 (gene/pseudogene)): pIC50 5.751; enzyme
- DRD1 (dopamine receptor D1): pIC50 7.1; gpcr
- DRD2 (dopamine receptor D2): antagonist; mechanism of action; pIC50 7.4; gpcr
- DRD3 (dopamine receptor D3): antagonist; pIC50 7.3; gpcr
- DRD4 (dopamine receptor D4): antagonist; pKi 7.979; gpcr
- DRD5 (dopamine receptor D5): antagonist; pKi 5.6; gpcr
- EGFR (epidermal growth factor receptor): pIC50 5.531; kinase
- FYN (FYN proto-oncogene, Src family tyrosine kinase): pIC50 5.297; kinase
- HRH1 (histamine receptor H1): antagonist; pKi 7.7; gpcr
- HRH2 (histamine receptor H2): pKi 6.866; gpcr
- HRH4 (histamine receptor H4): pKi 5.62; gpcr
- HTR1A (5-hydroxytryptamine receptor 1A): antagonist; pKi 7.1; gpcr
- HTR1B (5-hydroxytryptamine receptor 1B): pKi 6.963; gpcr
- HTR1D (5-hydroxytryptamine receptor 1D): pKi 6.237; gpcr
- HTR1E (5-hydroxytryptamine receptor 1E): pKi 6.712; gpcr
- HTR2A (5-hydroxytryptamine receptor 2A): antagonist; pEC50 8; gpcr
- HTR2B (5-hydroxytryptamine receptor 2B): pKi 7.086; gpcr
- HTR2C (5-hydroxytryptamine receptor 2C): antagonist; pKi 7.3; gpcr
- HTR5A (5-hydroxytryptamine receptor 5A): pKi 6.439; gpcr
- HTR6 (5-hydroxytryptamine receptor 6): antagonist; pKi 7.2; gpcr
- HTR7 (5-hydroxytryptamine receptor 7): pKi 7.15; gpcr
- KCNH2 (potassium voltage-gated channel subfamily H member 2): pIC50 7; ion channel
- NR1I3 (nuclear receptor subfamily 1 group I member 3): nuclear hormone receptor
- OPRK1 (opioid receptor kappa 1): pKi 6.002; gpcr
- PIM1 (Pim-1 proto-oncogene, serine/threonine kinase): pIC50 5.16; kinase
- SCN1A (sodium voltage-gated channel alpha subunit 1): pIC50 5.19; ion channel
- SCN2A (sodium voltage-gated channel alpha subunit 2): pIC50 5.19; ion channel
- SCN3A (sodium voltage-gated channel alpha subunit 3): pIC50 5.19; ion channel
- SIGMAR1 (sigma receptor chaperone 1): pKi 6.815; membrane receptor
- SLC6A2 (solute carrier family 6 member 2): pKi 5.813; transporter
- SLC6A3 (solute carrier family 6 member 3): pKi 5.774; transporter
- SLC6A4 (solute carrier family 6 member 4): pKi 5.9; transporter
